# Lpp

Organism: Mus musculus
Source: miEAA, miRTarBase mature

microRNAs (21):
mmu-miR-665-3p mmu-miR-1192 mmu-miR-495-3p mmu-miR-17-5p mmu-miR-804 mmu-miR-1195 mmu-miR-690 mmu-miR-10a-5p mmu-miR-706 mmu-miR-5135 mmu-miR-3089-5p mmu-miR-129-5p mmu-miR-466k mmu-miR-10b-5p mmu-miR-1955-3p mmu-miR-339-5p mmu-miR-1199-5p mmu-miR-466i-5p mmu-miR-466d-5p mmu-miR-466l-5p mmu-miR-181a-5p
